Organism: Homo sapiens
Source: Harmonizome dataset GeneRIF Biological Term Annotations
Set type: biological term
Association: gene-biological term associations from literature-supported statements describing functions of genes
Measurement: association by literature curation

Genes (137):
- TLR4 (toll like receptor 4)
- EPHA4 (EPH receptor A4)
- AR (androgen receptor)
- ABCG2 (ATP binding cassette subfamily G member 2 (JR blood group))
- KIF1B (kinesin family member 1B)
- S100A6 (S100 calcium binding protein A6)
- SIGMAR1 (sigma receptor chaperone 1)
- ELAVL1 (ELAV like RNA binding protein 1)
- FIG4 (FIG4 phosphoinositide 5-phosphatase)
- PON2 (paraoxonase 2)
- APP (amyloid beta precursor protein)
- CHMP2B (charged multivesicular body protein 2B)
- STAT3 (signal transducer and activator of transcription 3)
- ACE (angiotensin I converting enzyme)
- PPIA (peptidylprolyl isomerase A)
- TNFSF14 (TNF superfamily member 14)
- CHGB (chromogranin B)
- IFT74 (intraflagellar transport 74)
- SMAD3 (SMAD family member 3)
- SOD1 (superoxide dismutase 1)
- GSK3B (glycogen synthase kinase 3 beta)
- CST3 (cystatin C)
- EPHA3 (EPH receptor A3)
- SMN1 (survival of motor neuron 1, telomeric)
- RBM45 (RNA binding motif protein 45)
- ANG (angiogenin)
- FLAD1 (flavin adenine dinucleotide synthetase 1)
- VEGFA (vascular endothelial growth factor A)
- CCR2 (C-C motif chemokine receptor 2)
- SREBF1 (sterol regulatory element binding transcription factor 1)
- IGFALS (insulin like growth factor binding protein acid labile subunit)
- UBE2H (ubiquitin conjugating enzyme E2 H)
- FGF2 (fibroblast growth factor 2)
- SETX (senataxin)
- C9orf72 (C9orf72-SMCR8 complex subunit)
- FMO1 (flavin containing dimethylaniline monoxygenase 1)
- IGFBP2 (insulin like growth factor binding protein 2)
- SLC16A2 (solute carrier family 16 member 2)
- PABPC1 (poly(A) binding protein cytoplasmic 1)
- SMAD2 (SMAD family member 2)
- LGALS3 (galectin 3)
- POU5F1 (POU class 5 homeobox 1)
- TLR2 (toll like receptor 2)
- RET (ret proto-oncogene)
- HFE (homeostatic iron regulator)
- IL13 (interleukin 13)
- CHGA (chromogranin A)
- LRRK2 (leucine rich repeat kinase 2)
- NOS1 (nitric oxide synthase 1)
- CYP27A1 (cytochrome P450 family 27 subfamily A member 1)
- AGER (advanced glycosylation end-product specific receptor)
- SS18L1 (SS18L1 subunit of BAF chromatin remodeling complex)
- DAO (D-amino acid oxidase)
- PTPA (protein phosphatase 2 phosphatase activator)
- ADARB1 (adenosine deaminase RNA specific B1)
- MATR3 (matrin 3)
- HTR1A (5-hydroxytryptamine receptor 1A)
- APEX1 (apurinic/apyrimidinic endodeoxyribonuclease 1)
- GRIA2 (glutamate ionotropic receptor AMPA type subunit 2)
- EPO (erythropoietin)
- ARHGEF28 (Rho guanine nucleotide exchange factor 28)
- VGF (VGF nerve growth factor inducible)
- IGHMBP2 (immunoglobulin mu DNA binding protein 2)
- HMGB1 (high mobility group box 1)
- GRM5 (glutamate metabotropic receptor 5)
- FGFR1 (fibroblast growth factor receptor 1)
- MMP2 (matrix metallopeptidase 2)
- FMR1 (fragile X messenger ribonucleoprotein 1)
- VCP (valosin containing protein)
- SPAST (spastin)
- OPTN (optineurin)
- PPARGC1A (PPARG coactivator 1 alpha)
- MTHFR (methylenetetrahydrofolate reductase)
- UNC13A (unc-13 homolog A)
- TNFRSF1B (TNF receptor superfamily member 1B)
- UBQLN2 (ubiquilin 2)
- GRN (granulin precursor)
- CTSB (cathepsin B)
- GABRA1 (gamma-aminobutyric acid type A receptor subunit alpha1)
- SOX2 (SRY-box transcription factor 2)
- MBL2 (mannose binding lectin 2)
- LOX (lysyl oxidase)
- FUS (FUS DNA/RNA binding protein)
- ALS2 (alsin Rho guanine nucleotide exchange factor ALS2)
- IGF1 (insulin like growth factor 1)
- PRPH (peripherin)
- NFE2L2 (NFE2 like bZIP transcription factor 2)
- CHRNA4 (cholinergic receptor nicotinic alpha 4 subunit)
- VPS54 (VPS54 subunit of GARP complex)
- CNTF (ciliary neurotrophic factor)
- BDNF (brain derived neurotrophic factor)
- IGFBP3 (insulin like growth factor binding protein 3)
- DCTN1 (dynactin subunit 1)
- FGGY (FGGY carbohydrate kinase domain containing)
- MAPK14 (mitogen-activated protein kinase 14)
- SH2B3 (SH2B adaptor protein 3)
- NIPA1 (NIPA magnesium transporter 1)
- SMN2 (survival of motor neuron 2, centromeric)
- BCL11A (BCL11 transcription factor A)
- SQSTM1 (sequestosome 1)
- CCS (copper chaperone for superoxide dismutase)
- KDR (kinase insert domain receptor)
- EWSR1 (EWS RNA binding protein 1)
- KIFAP3 (kinesin associated protein 3)
- C3 (complement C3)
- PIN1 (peptidylprolyl cis/trans isomerase, NIMA-interacting 1)
- TNF (tumor necrosis factor)
- MAPT (microtubule associated protein tau)
- ATXN1 (ataxin 1)
- SORT1 (sortilin 1)
- CSF2 (colony stimulating factor 2)
- KIF3A (kinesin family member 3A)
- DPP6 (dipeptidyl peptidase like 6)
- IGF2 (insulin like growth factor 2)
- POLDIP3 (DNA polymerase delta interacting protein 3)
- ADORA2A (adenosine A2a receptor)
- PON1 (paraoxonase 1)
- GSK3A (glycogen synthase kinase 3 alpha)
- KARS1 (lysyl-tRNA synthetase 1)
- MMP9 (matrix metallopeptidase 9)
- PTGS2 (prostaglandin-endoperoxide synthase 2)
- PFN1 (profilin 1)
- RNASE2 (ribonuclease A family member 2)
- APOE (apolipoprotein E)
- HTRA2 (HtrA serine peptidase 2)
- ATXN2 (ataxin 2)
- NEFL (neurofilament light chain)
- CCL2 (C-C motif chemokine ligand 2)
- TAF15 (TATA-box binding protein associated factor 15)
- HCRT (hypocretin neuropeptide precursor)
- RTN4 (reticulon 4)
- TNPO1 (transportin 1)
- TARDBP (TAR DNA binding protein)
- LOC643387
- VAPB (VAMP associated protein B and C)
- TNFRSF1A (TNF receptor superfamily member 1A)
- GRIN3B (glutamate ionotropic receptor NMDA type subunit 3B)

Set: als
A degenerative disorder affecting upper MOTOR NEURONS in the brain and lower motor neurons in the brain stem and SPINAL CORD. Disease onset is usually after the age of 50 and the process is usually fatal within 3 to 6 years. Clinical manifestations include progressive weakness, atrophy, FASCICULATION, hyperreflexia, DYSARTHRIA, dysphagia, and eventual paralysis of respiratory function. Pathologic features include the replacement of motor neurons with fibrous ASTROCYTES and atrophy of anterior SPINAL NERVE ROOTS and corticospinal tracts (MeSH).. An autosomal dominant inherited form of amyloidosis.|A degenerative disorder affecting upper MOTOR NEURONS in the brain and lower motor neurons in the brain stem and SPINAL CORD. Disease onset is usually after the age of 50 and the process is usually fatal within 3 to 6 years. Clinical manifestations include progressive weakness, atrophy, FASCICULATION, hyperreflexia, DYSARTHRIA, dysphagia, and eventual paralysis of respiratory function. Pathologic features include the replacement of motor neurons with fibrous ASTROCYTES and atrophy of anterior SPINAL NERVE ROOTS and corticospinal tracts. (From Adams et al., Principles of Neurology, 6th ed, pp1089-94) (Experimental Factor Ontology, EFO_0000253)
